abnormal muscle weight
Mus musculus, Mouse Genome Informatics, Mammalian Phenotype annotations of single-gene genotypes

any anomaly in the average muscle weight

Identifier: MP:0004233
Parent terms: is a abnormal muscle morphology
Child terms with annotated genes: increased muscle weight (11); decreased muscle weight (34); abnormal skeletal muscle weight (30)

Genes whose perturbation gives this phenotype (1):
- Stim1 (stromal interaction molecule 1): Stim1<tm3Ics>/Stim1<+> PMID:30576443

Further genes annotated to more specific terms (43):
2310065F04Rik, Acta1, Barx2, Bckdk, Bmal1, Ccl2, Chrne, Col12a1, Col6a3, Dmd, Dnm2, Efemp1, Fst, Gars1, Grb10, Hoxc10, Ighmbp2, Inhba, Inhbb, Klhl31, Lepr, Magel2, Mir92b, Mstn, Mtm1,
Mtor, Myh3, Nmnat2, Nos1, Pax7, Ppargc1a, Prmt7, R3hdml, Rps6kb1, Ryr1, Sgca, Slc6a6, Tll2, Tmem182, Tmem263, Trim32, Wfikkn1, Wfikkn2
